Organism: Mus musculus
Source: Alliance of Genome Resources curated wild-type expression
Aspect: anatomical structure

Genes expressed here (2):
- Ar (androgen receptor): (TS28, immunohistochemistry) PMID:21624358
- Krt8 (keratin 8): (TS28, immunohistochemistry) PMID:21624358

Structure: glandular epithelium of ventral prostate
Identifier: EMAPA:29840
Parent terms: part of ventral prostatic epithelium
